# ZNF362 (zinc finger protein 362)

Organism: Homo sapiens
Source: ChEA3 tissue library, all tissues
Content: genes co-expressed with the factor in samples of this tissue

Co-expressed genes (300):
ZDHHC1, AVP, LKAAEAR1, LEMD2, PFKL, AC003989.4, PRR12, DCHS1, AKAP8L, FAM89B, PHF2, TCEA2, ZFP36L2, OR2B11, HDAC5, ZNF672, MARCKSL1, CIC, RAB11B, C11orf68, ATN1, PRR36, BTBD2, MXD4, ZNF358,
PTMS, MAP3K11, SKI, MEGF8, UCN, MGRN1, RERE, EMID1, EGFL7, MAP1S, CHD3, ADGRL1, TTYH3, PRKRIP1, NPDC1, SLC39A3, IGHJ2P, FBRSL1, BRAT1, ADAMTS10, CXXC5, PRRC2B, SYNGAP1, GSTM2, PNRC1,
TLE5, CPXM1, SLC71A3P, TMEM129, MAF1, WIZ, NCKAP5L, SMARCD3, ARHGAP33, DGCR2, NISCH, PTOV1, FLYWCH1, SSBP3, ULK1, THRA, GTF2I, PACS2, SOX1, CRTC1, MACROH2A2, RGL2, NLGN2, SOX12, SF3A2,
SLC25A29, MLLT1, TMEM204, PTPRS, IDUA, MTCL2, CDIPT, ARHGAP4, MTA1, CHST13, NCOR2, PIP5K1C, LRP3, FLOT2, SSBP4, NOP53, IGHV4-31, CREBBP, CNOT3, DPYSL5, ZNF865, IRF2BP1, NFIC, DIPK1B, SCAP,
SORBS3, PLCG1, SUFU, TMEM94, NFATC4, MAGED4B, TSR3, RALGDS, DYRK1B, CNTFR, DBN1, TBC1D16, SGSM2, SLC25A6, CIRBP, PLPPR2, MAPK8IP3, ARHGEF17, RING1, TELO2, ABHD8, B4GALNT4, CADM4, REXO1, TMEM259,
TSC2, GDI1, ZNF428, SELENON, USF2, WDTC1, UBALD1, RIPOR1, CYB5R3, YLPM1, ZC3H7B, RAI1, CRELD1, DPP7, EHMT2, PACS1, KMT2D, APBA2, PODXL2, NYNRIN, SMARCB1, XRCC1, FAM168A, SNRNP70, DVL3,
NOTCH3, PCGF2, AP5Z1, CCS, CRMP1, RNF220, ZSCAN18, HNRNPA0, RALY, ERF, MCRIP1, ATP6V0C, VAMP2, SLC44A2, USP11, MVB12B, SETD1B, ARL6IP4, HNRNPUL1, ZMIZ1, C14orf132, SMARCC2, P4HTM, RAB40C, ARL8A,
SREBF2, MLLT6, NDN, CSNK1G2, RXRB, PI4KB, HS6ST1, LIMD2, ATXN7L3B, TNRC18, EXOC7, TRIM3, ACAP3, CLIP3, TOM1L2, NDFIP1, SRCAP, ITPKB, FBRS, STUB1, ZDHHC8, RTL6, FXYD6, PGAP3, LENG8,
NDOR1, GNAI2, ZC3H3, ABHD17A, JUND, PIK3R2, SLC35E2B, MAGED1, PPDPF, MEX3A, PRKACA, MT-ND3, CALHM6, ZNF580, PGLS, CALM3, VPS51, PCED1A, CYTH2, SF1, IGHJ3P, SBF1, FBXL14, RP11-958N24.1, TMEM184B,
DVL2, STRN4, RNF44, DUSP8, RBM10, RP11-1212A22.1, SPSB3, ADAMTS7, TBCD, IP6K1, CHKB, CCAR2, TNK2, CBX7, NUMA1, CACNG7, DGKZ, SGSM3, RP11-613F22.6, ARHGEF40, IGLON5, SIN3B, MSRB2, TECPR1, LRRC4B,
KLHDC3, LZTS2, OLFM2, RAB4B, SKOR1, TMEM175, PER1, ZMIZ2, PPP1R12C, CLASRP, H1-10, DCTN1, CERS1, CCDC106, RUSC2, TUSC2, CIAO3, CCNI, WNK2, DCAF15, RP11-266K4.1, NOTCH1, ME3, AUTS2, MTSS2,
NES, YPEL3, PKD1P1, AGAP1, CDK16, EEFSEC, AC018638.1, DTX3, FOXP4, MARK4, NFIX, ZNF574, KLC2, SCRN2, ZBTB12, LSM3P5, NME4, FAM53B, BRSK2, SLC38A10, LDOC1, SCAF1, CPSF1, LTBP4, IPO13
